5-formyltetrahydrofolate cyclo-ligase activity
Schizosaccharomyces pombe, Gene Ontology annotations

Catalysis of the reaction: 5-formyltetrahydrofolate + ATP = 5,10-methenyltetrahydrofolate + ADP + H+ + phosphate.

Identifier: GO:0030272
Parent terms: is a cyclo-ligase activity
Aspect: molecular function
Evidence codes: IBA biological aspect of ancestor; IEA electronic annotation

Genes annotated directly (1):
- fau1 (5-formyltetrahydrofolate cyclo-ligase): enables, IEA; IBA
